# Cardioblast Differentiation (GO:0010002)

Organism: Homo sapiens
Source: Enrichr library GO Biological Process 2026
Set type: genes annotated to a Gene Ontology biological process
Resource: http://www.geneontology.org/

Genes (9):
MYOCD, REST, TBXT, NOTCH1, RBPJ, TGFB2, SRF, EEF1AKMT4-ECE2, NRG1
